Pea seed-borne mosaic virus (strain DPD1): curated Gene Ontology annotations
Source: UniProt-GOA
Evidence codes: EXP inferred from experiment; IPI physical interaction; ISS sequence or structural similarity

host cell cytoplasm (cellular component, GO:0030430)
- P29152 (Genome polyprotein): located in, ISS

host cell cytoplasmic vesicle (cellular component, GO:0044161)
- P29152: located in, ISS

host cell nucleus (cellular component, GO:0042025)
- P29152: located in, ISS; located in, EXP PMID:21283665

protein binding (molecular function, GO:0005515)
- P29152: enables, IPI with UniProtKB:Q0GRC4 PMID:21283665
